GDP binding
Dictyostelium discoideum, Gene Ontology annotations

Binding to GDP, guanosine 5'-diphosphate.

Identifier: GO:0019003
Parent terms: is a guanyl ribonucleotide binding; is a anion binding
Aspect: molecular function
Evidence codes: IEA electronic annotation

Genes annotated directly (1):
- ragC (Ras-related GTP-binding protein): enables, IEA
